Organism: Homo sapiens
Source: Harmonizome dataset GeneRIF Biological Term Annotations
Set type: biological term
Association: gene-biological term associations from literature-supported statements describing functions of genes
Measurement: association by literature curation

Genes (7):
AR, ATAD2, E2F1, ERBB2, ETV1, NCOA3, SFTPB

Gene set: actr
